Organism: Rattus norvegicus
Source: Gene Ontology annotations
Aspect: biological process
Evidence codes: ISO sequence orthology

Genes annotated directly (2):
- Rac1 (Rac family small GTPase 1): involved in, ISO
- Tlr4 (toll-like receptor 4): involved in, ISO

GO term: negative regulation of interleukin-23 production
Any process that stops, prevents, or reduces the frequency, rate, or extent of interleukin-23 production.
Identifier: GO:0032707
Synonyms: down regulation of interleukin-23 production; down-regulation of interleukin-23 production; downregulation of interleukin-23 production; negative regulation of IL-23 production
Parent terms: is a negative regulation of cytokine production; is a regulation of interleukin-23 production
Regulates: negatively regulates interleukin-23 production
